GO term: oxidized pyrimidine nucleobase lesion DNA N-glycosylase activity
Species: Caenorhabditis elegans
Database: Gene Ontology annotations
Description: Catalysis of the removal oxidized pyrimidine bases by cleaving the N-C1' glycosidic bond between the oxidized pyrimidine and the deoxyribose sugar. The reaction involves formation of a covalent enzyme-pyrimidine base intermediate. Release of the enzyme and free base by a beta-elimination or a beta, gamma-elimination mechanism results in the cleavage of the DNA backbone 3' of the apyrimidinic (AP) site.
Identifier: GO:0000703
Synonyms: oxidized pyrimidine base lesion DNA N-glycosylase activity
Parent terms: is a oxidized base lesion DNA N-glycosylase activity
Child terms with annotated genes: 5-formyluracil DNA N-glycosylase activity (1); 5-hydroxymethyluracil DNA N-glycosylase activity (1)
Aspect: molecular function
Evidence codes: IBA biological aspect of ancestor; IDA direct assay; IEA electronic annotation

Genes annotated directly (1):
- nth-1 (Endonuclease III homolog): enables, IDA PMID:19481506; IBA; IEA
